IL20RA (Homo sapiens): relations recorded in curated interaction databases

IL20RA interacts with AGBL5 (IntAct/BioGRID) [PMID 28514442]; ARF5 (IntAct/BioGRID) [PMID 28514442, 33961781]; BET1 (IntAct/BioGRID) [PMID 28514442, 33961781]; C2CD2L (IntAct/BioGRID) [PMID 28514442, 33961781]; CCDC8 (IntAct/BioGRID) [PMID 28514442, 33961781]; CDC6 (IntAct/BioGRID) [PMID 28514442, 33961781]; CERK (IntAct/BioGRID) [PMID 28514442, 33961781]; CYB5R1 (IntAct/BioGRID) [PMID 28514442, 33961781]; DIP2A (IntAct/BioGRID) [PMID 28514442, 33961781]; DIRAS1 (IntAct/BioGRID) [PMID 28514442, 33961781]; HDLBP (IntAct/BioGRID) [PMID 28514442, 33961781]; IL19 (HPRD) [PMID 11564763]; IL20 (HPRD) [PMID 11163236]; IL20RB (IntAct) [PMID 22802649]; IL24 (HPRD) [PMID 11706020]; LAPTM4B (IntAct/BioGRID) [PMID 28514442, 33961781]; MLH1 (IntAct) [PMID 20706999]; MYO5A (IntAct/BioGRID) [PMID 28514442]; NFRKB (IntAct/BioGRID) [PMID 28514442, 33961781]; PIK3CA (IntAct/BioGRID) [PMID 28514442, 33961781]; PIK3CB (IntAct/BioGRID) [PMID 28514442, 33961781]; PIK3R1 (IntAct/BioGRID) [PMID 28514442, 33961781]; PIK3R3 (BioGRID) [PMID 33961781]; POP4 (IntAct/BioGRID) [PMID 28514442, 33961781]; PTPRD (IntAct/BioGRID) [PMID 28514442].
IL20RA interacts with RHEB (IntAct/BioGRID) [PMID 28514442, 33961781]; ROCK1 (IntAct/BioGRID) [PMID 28514442]; SLC30A1 (IntAct/BioGRID) [PMID 28514442, 33961781]; SNX17 (IntAct/BioGRID) [PMID 28514442, 33961781]; STAT3 (IntAct/BioGRID) [PMID 28514442, 33961781]; STX5 (IntAct/BioGRID) [PMID 28514442]; TAF7 (IntAct/BioGRID) [PMID 28514442, 33961781]; THAP11 (IntAct/BioGRID) [PMID 28514442, 33961781]; TNIK (IntAct/BioGRID) [PMID 28514442, 33961781]; UBB (IntAct/BioGRID) [PMID 28514442, 33961781]; UPK3BL1 (IntAct/BioGRID) [PMID 28514442, 33961781]; VANGL2 (BioGRID) [PMID 33961781]; VRK1 (BioGRID) [PMID 33961781].